# isolate

Organism: Homo sapiens
Source: Harmonizome dataset GeneRIF Biological Term Annotations
Set type: biological term
Association: gene-biological term associations from literature-supported statements describing functions of genes
Measurement: association by literature curation

Genes (30):
ABCG2 ACE AGO2 AR BBS1 CAPN3 CD55 CXCL8 CYP17A1 ESR2 FAS FOS FTO FXR1 GJA1 GNB3 HBB JUN MMP9 NHLRC1 NOS1AP NOS2 PROM1 PTGS2 TERT
TGFBR3 TLR2 TLR5 TNF XIAP
